# PMC9531459-41065 2022 252 MOESM3 ESM.xlsx-维恩图 2022-02-04 22 12 30-Only Male Up

Organism: Homo sapiens
Source: Enrichr library Rummagene signatures
Set type: gene sets mined from supplementary tables of open-access papers
Resource: https://rummagene.com/

Labelled up (12):
- CST7 (cystatin F)
- DDIT4 (DNA damage inducible transcript 4)
- DEFA5 (defensin alpha 5)
- ELANE (elastase, neutrophil expressed)
- IFITM2 (interferon induced transmembrane protein 2)
- IFITM3 (interferon induced transmembrane protein 3)
- LCN2 (lipocalin 2)
- NKG7 (natural killer cell granule protein 7)
- PGGHG (protein-glucosylgalactosylhydroxylysine glucosidase)
- PGLYRP1 (peptidoglycan recognition protein 1)
- PRF1 (perforin 1)
- PTGDS (prostaglandin D2 synthase)

Study: PMC9531459
